Joubert syndrome 25
Danio rerio, Alliance of Genome Resources disease annotations

A Joubert syndrome characterized by delayed psychomotor development, oculomotor apraxia, and molar tooth sign on brain MRI that has material basis in homozygous or compound heterozygous mutation in the CEP104 gene on chromosome 1p36.

Identifier: DOID:0110994
Synonyms: JBTS25
Parent terms: is a Joubert syndrome
Evidence codes: IEA electronic annotation

Associated genes (1):
- cep104 (centrosomal protein 104): implicated via orthology, IEA based on CEP104 (Hsa)
